Gene set: Ketonuria
Species: Homo sapiens
Database: Enrichr library DisGeNET
Set type: genes associated with a disease
Resource: https://www.disgenet.org

Genes (19):
- ABCC8 (ATP binding cassette subfamily C member 8)
- CA5A (carbonic anhydrase 5A)
- GCDH (glutaryl-CoA dehydrogenase)
- GCK (glucokinase)
- GPT (glutamic--pyruvic transaminase)
- GYS2 (glycogen synthase 2)
- HYMAI (hydatidiform mole associated and imprinted)
- INS (insulin)
- KCNJ11 (potassium inwardly rectifying channel subfamily J member 11)
- MCCC1 (methylcrotonyl-CoA carboxylase subunit 1)
- MCEE (methylmalonyl-CoA epimerase)
- MMAA (metabolism of cobalamin associated A)
- MMAB (metabolism of cobalamin associated B)
- OXCT1 (3-oxoacid CoA-transferase 1)
- PDX1 (pancreatic and duodenal homeobox 1)
- PLAGL1 (PLAG1 like zinc finger 1)
- STAT3 (signal transducer and activator of transcription 3)
- TANGO2 (transport and golgi organization 2 homolog)
- ZFP57 (ZFP57 zinc finger protein)
